# CLK1

Organism: Homo sapiens
Source: miEAA, miRTarBase mature

microRNAs (3):
hsa-miR-192-5p, hsa-miR-215-5p, hsa-miR-186-5p
